CYTH3
Homo sapiens, Harmonizome dataset Pathway Commons Protein-Protein Interactions

cytohesin 3. This gene encodes a member of the PSCD (pleckstrin homology, Sec7 and coiled-coil domains) family. PSCD family members have identical structural organization that consists of an N-terminal coiled-coil motif, a central Sec7 domain, and a C-terminal pleckstrin homology (PH) domain. The coiled-coil motif is involved in homodimerization, the Sec7 domain contains guanine-nucleotide exchange protein (GEP) activity, and the PH domain interacts with phospholipids and is responsible for association of PSCDs with membranes. Members of this family appear to mediate the regulation of protein sorting and membrane trafficking. This encoded protein is involved in the control of Golgi structure and function, and it may have a physiological role in regulating ADP-ribosylation factor protein 6 (ARF) functions, in addition to acting on ARF1. [provided by RefSeq, Jul 2008] (NCBI Entrez Gene Database, 9265)

Link: http://www.ncbi.nlm.nih.gov/gene/9265
Set type: interacting protein
Association: protein-protein associations from low-throughput or high-throughput protein-protein interaction data
Measurement: association by data aggregation

Genes (243):
ACADVL, ACBD5, ACP1, ACSL3, ACSL5, ACTB, ADAP1, ADD1, ADD3, AGPS, AHNAK, AIP, AKT1, ALDH1B1, AP1B1, AP2B1, AP3S1, ARCN1, ARF1, ARF3, ARF4, ARF5, ARF6, ARHGAP1, ARHGAP8,
ARL1, ATP1A1, B3GAT3, BZW1, BZW2, CALCOCO1, CAPZA1, CAPZB, CD9, CDH1, CDK1, CFL1, CHMP2A, CHMP4B, CLIC1, CLTC, CNKSR1, CNN2, CNOT9, COPA, COPB1, COPB2, CPT1A, CSE1L, CTNNB1,
CTNND1, CUL3, CYFIP1, CYTH1, CYTH2, CYTIP, DIAPH1, DNM2, DRG1, DSTN, DTYMK, DUSP23, DYNC1H1, DYNC1I2, DYNC1LI2, ECPAS, EFNA1, EHD1, EHD4, EPB41L2, EPCAM, EPHA2, ERAP1, ESR1, ESYT1,
ETHE1, FANCI, FAR2, FASN, FDFT1, FNTA, FRMD4B, G3BP1, G6PD, GAB1, GAB2, GAPDH, GCN1, GNAQ, GNB1, GNG2, GNPAT, GRAP2, GRB2, HADHA, HADHB, HLA-A, HLA-B, HLA-H, HRAS,
HSD17B4, HSDL2, IL2, IL2RA, IL2RB, IL2RG, INSR, IPCEF1, IQGAP1, IRS1, ITGA6, ITGB1, ITGB4, JAK1, JAK3, KIF5B, KPNB1, KRAS, LAT, LBR, LCK, LCP2, LDHA, LGALS3, LGALS4,
LLGL2, LRPPRC, LRRC59, MAPK1, MARCKSL1, MX1, MYH14, MYH9, MYO18A, MYO1E, NAA15, NACA, NHERF1, NHERF2, NIPSNAP1, NIPSNAP2, NRAS, NSDHL, NSF, NTPCR, NUDT4, PDGFB, PDGFRB, PDS5A, PDZD8,
PELP1, PFKL, PFKP, PGAM1, PHB1, PHGDH, PHLDB1, PIGS, PIK3CA, PIK3CB, PIK3CG, PIK3R1, PIK3R6, PITPNB, PKM, PKN2, PLEK2, PLLP, PLS1, POTEE, PPP1CA, PTEN, PTGES2, PTPN11, PTPN9,
RAB11A, RAB6A, RABL6, RAC2, RALA, RALB, RAN, RANBP1, REPS1, RHEB, RPN1, RPN2, RRAS, SAR1A, SARNP, SCCPDH, SCP2, SEC22B, SEPTIN11, SEPTIN2, SEPTIN7, SEPTIN9, SFXN1, SGPL1, SHC1,
SLC25A1, SLC25A24, SLC25A3, SLC25A5, SNAPIN, SNX5, SOS1, SPTAN1, SPTBN1, SQOR, SRC, SRP54, SRP72, SRP9, SRPK1, SSRP1, STARD10, STXBP5, TAGLN2, TAMALIN, TBC1D4, TFRC, TLN1, TMEM109, TMEM33,
TMOD2, TMOD3, TPD52, TPD52L2, TPM3, TRIM28, TSPAN8, TTC39B, UBC, UBE2N, UCK2, VAV1, VPS51, VSNL1, VTA1, XPO1, XPO7, ZC3H15
